GDP-mannose transmembrane transport
Schizosaccharomyces pombe, Gene Ontology annotations

The process in which GDP-mannose is transported across a membrane.

Identifier: GO:1990570
Parent terms: is a purine nucleotide-sugar transmembrane transport
Aspect: biological process
Evidence codes: IBA biological aspect of ancestor; IMP mutant phenotype

Genes annotated directly (1):
- vrg4 (GDP-mannose transporter Vrg4): involved in, IMP PMID:27587357; IBA
